Organism: Homo sapiens
Source: Harmonizome dataset DisGeNET Gene-Disease Associations
Set type: disease
Association: gene-disease associations curated from genetic association studies
Measurement: genetic association by data aggregation from genome-wide association and other genetic association studies

Genes (64):
- OPTN (optineurin)
- GRB7 (growth factor receptor bound protein 7)
- CALR (calreticulin)
- HSPE1 (heat shock protein family E (Hsp10) member 1)
- YAP1 (Yes1 associated transcriptional regulator)
- BRCA1 (BRCA1 DNA repair associated)
- TIMP3 (TIMP metallopeptidase inhibitor 3)
- NAP1L1 (nucleosome assembly protein 1 like 1)
- CAV1 (caveolin 1)
- LIAT1 (ligand of ATE1)
- FUT3 (fucosyltransferase 3 (Lewis blood group))
- ALK (ALK receptor tyrosine kinase)
- PAWR (pro-apoptotic WT1 regulator)
- JAK2 (Janus kinase 2)
- RAD51 (RAD51 recombinase)
- PGAM1 (phosphoglycerate mutase 1)
- IDH1 (isocitrate dehydrogenase (NADP(+)) 1)
- NMU (neuromedin U)
- ATM (ATM serine/threonine kinase)
- MSLN (mesothelin)
- F2RL3 (F2R like thrombin or trypsin receptor 3)
- PAK1 (p21 (RAC1) activated kinase 1)
- PBK (PDZ binding kinase)
- EPHA2 (EPH receptor A2)
- GEM (GTP binding protein overexpressed in skeletal muscle)
- TWIST1 (twist family bHLH transcription factor 1)
- SPARC (secreted protein acidic and cysteine rich)
- MMRN1 (multimerin 1)
- ERCC2 (ERCC excision repair 2, TFIIH core complex helicase subunit)
- WT1 (WT1 transcription factor)
- TP53 (tumor protein p53)
- BRCA2 (BRCA2 DNA repair associated)
- MAP2K4 (mitogen-activated protein kinase kinase 4)
- HSPB1 (heat shock protein family B (small) member 1)
- ZEB1 (zinc finger E-box binding homeobox 1)
- MUC5AC (mucin 5AC, oligomeric mucus/gel-forming)
- MMP2 (matrix metallopeptidase 2)
- ERBB2 (erb-b2 receptor tyrosine kinase 2)
- IGFBP1 (insulin like growth factor binding protein 1)
- CRP (C-reactive protein)
- VEGFA (vascular endothelial growth factor A)
- HPSE (heparanase)
- ERBB4 (erb-b2 receptor tyrosine kinase 4)
- IGF1 (insulin like growth factor 1)
- GTF2H5 (general transcription factor IIH subunit 5)
- HSPB2 (heat shock protein family B (small) member 2)
- KRT20 (keratin 20)
- PSCA (prostate stem cell antigen)
- HSPB3 (heat shock protein family B (small) member 3)
- EGFR (epidermal growth factor receptor)
- TJP1 (tight junction protein 1)
- PDIA3 (protein disulfide isomerase family A member 3)
- CSF2 (colony stimulating factor 2)
- PLAUR (plasminogen activator, urokinase receptor)
- CDX2 (caudal type homeobox 2)
- DUSP28 (dual specificity phosphatase 28)
- VDR (vitamin D receptor)
- ALB (albumin)
- SERPINA1 (serpin family A member 1)
- TGFB1 (transforming growth factor beta 1)
- PLAU (plasminogen activator, urokinase)
- EPS8 (EGFR pathway substrate 8, signaling adaptor)
- NRP1 (neuropilin 1)
- KRAS (KRas proto-oncogene, GTPase)

Gene set: Secondary Malignant Neoplasm Of Pancreas
Link: https://www.disgenet.org/browser/0/1/0/C0346976
